Organism: Homo sapiens
Source: KEA3, STRING.bind library
Content: physical partners from STRING

Interacting proteins (202):
SIRT1, PLCG1, IL15RA, JAK3, LEPR, IL13RA1, GRID2IP, IL31, RAF1, PIK3CD, JAK2, RIOX2, A1BG-AS1, CISH, FCER1G, TRAP1, ISG15, MAPK1, PIK3R3, ISL1, PTPN1, MAPK3, PLAUR, INPPL1, PTK2B,
IL9, IFNLR1, IFNA8, SHC2, CASK, MAP2K2, IFNG, RACK1, TRIM6, SYK, IL12B, IL20, FES, PATJ, IL22, SHC1, ABL1, ITGA2B, DLG5, LMO4, MAP2K1, EBI3, IL7, SOS1, PTPRQ,
STAT5B, OSM, ZAP70, IL2RA, PDGFRB, IL7R, PTPN6, GHR, GRAPL, CTF1, VAV3, SHC3, WAS, CRLF1, ERBB2, IL22RA2, IL24, FYN, HCK, TNFRSF1A, HSP90AB1, IFNA21, IFNA2, IL10, IFNL2,
IFNA17, TYK2, VAV1, EGFR, CRLF2, IL27RA, STAT6, CSF2RA, IFNA14, SOCS5, IL10RB, LRIT3, MAGI3, IL5RA, SOCS2, SOCS1, YWHAB, IL2, IFNA6, IFNA10, APLNR, SGK3, IL23R, IL3RA, IFNA16,
IL4, YWHAE, STAT3, PIK3CB, YWHAZ, FN1, SOCS3, IL2RG, IL6, IL27, EPOR, IL12RB1, GAB2, CNTF, LRIT1, PRLR, IFNGR2, WASL, PDZD2, ARAF, PIK3CA, MPL, CLCF1, IRS2, STAT1,
IL15, IRS1, DOK2, PIK3R1, IL13, STAT5A, PDGFRA, INPP5D, IL22RA1, STAM2, PLCG2, BRAF, CBL, IL19, CSF3R, IFNGR1, ERBB4, YWHAH, STAT4, IFNA4, IL10RA, LNX1, ERBB3, IL20RB, GRAP2,
CBLC, IL12RB2, IL11, LIF, IL6R, IL31RA, IFNAR2, SNX8, IL12A, LIFR, IL9R, LCK, PTPN11, IL4R, PTPN2, LRPPRC, IL2RB, IL26, CSF2RB, IL21, GRB2, YWHAQ, PIK3R2, IL20RA, GRAP,
IGDCC3, IL13RA2, HSP90AA1, CD4, MAP2K5, CNTFR, IFNL3, SH2B2, STAM, IFNAR1, VAV2, STAT2, IFNB1, IL6ST, IFNL1, OSMR, BIRC6, CRK, SH2B1, IL11RA, CRKL, YWHAG, IL21R, SOS2, CBLB,
SHC4, IFNA7

Kinase: JAK1 (Janus kinase 1)
